Organism: Mus musculus
Source: Gene Ontology annotations
Aspect: cellular component
Evidence codes: IBA biological aspect of ancestor; IEA electronic annotation; ISO sequence orthology; ISS sequence or structural similarity; TAS traceable author statement

Genes annotated directly (10):
- Wdr82 (WD repeat domain containing 82): part of, IBA; IEA; ISO
- Bod1l (biorientation of chromosomes in cell division 1-like): part of, IBA; IEA; ISO
- Hcfc2 (host cell factor C2): part of, IEA; ISO
- Dydc2 (DPY30 domain containing 2): part of, IEA
- Wdr5 (WD repeat domain 5): part of, ISS; IBA; IEA; ISO
- Setd1a (SET domain containing 1A): part of, TAS PMID:27141965; IEA; IBA; ISO
- Dpy30 (dpy-30, histone methyltransferase complex regulatory subunit): part of, IEA; ISS; ISO
- Hcfc1 (host cell factor C1): part of, ISS; ISO
- Dydc1 (DPY30 domain containing 1): part of, IEA
- Bod1 (biorientation of chromosomes in cell division 1): part of, ISO

Genes annotated directly: part of, IEA; ISS; IBA; ISO (4):
Setd1b, Rbbp5, Ash2l, Cxxc1

GO term: Set1C/COMPASS complex
A conserved protein complex that catalyzes methylation of histone H3. In Saccharomyces the complex contains Shg1p, Sdc1p, Swd1p, Swd2p, Swd3p, Spp1p, Bre2p, and the trithorax-related Set1p; in mammals it contains the catalytic subunit (SETD1A or SETD1B), WDR5, WDR82, RBBP5, ASH2L/ASH2, CXXC1/CFP1, HCFC1 and DPY30.
Identifier: GO:0048188
Synonyms: COMPASS complex; Set1/COMPASS complex; Set1C
Parent terms: is a histone methyltransferase complex
